# C4A

Organism: Homo sapiens
Source: Harmonizome dataset NURSA Protein-Protein Interactions
Set type: interacting protein
Association: protein-protein associations by co-occurrence of proteins in complexes recovered using IP-MS
Measurement: protein complex by immuno-precipitation followed by mass spectrometry

complement component 4A (Rodgers blood group). This gene encodes the acidic form of complement factor 4, part of the classical activation pathway. The protein is expressed as a single chain precursor which is proteolytically cleaved into a trimer of alpha, beta, and gamma chains prior to secretion. The trimer provides a surface for interaction between the antigen-antibody complex and other complement components. The alpha chain is cleaved to release C4 anaphylatoxin, an antimicrobial peptide and a mediator of local inflammation. Deficiency of this protein is associated with systemic lupus erythematosus and type I diabetes mellitus. This gene localizes to the major histocompatibility complex (MHC) class III region on chromosome 6. Varying haplotypes of this gene cluster exist, such that individuals may have 1, 2, or 3 copies of this gene. Two transcript variants encoding different isoforms have been found for this gene. [provided by RefSeq, Nov 2014] (NCBI Entrez Gene Database, 720)

Genes (11):
- RAB3GAP1 (RAB3 GTPase activating protein catalytic subunit 1)
- RAB37 (RAB37, member RAS oncogene family)
- CCDC25 (coiled-coil domain containing 25)
- BLOC1S4 (biogenesis of lysosomal organelles complex 1 subunit 4)
- H2BC3 (H2B clustered histone 3)
- METTL3 (methyltransferase 3, N6-adenosine-methyltransferase complex catalytic subunit)
- RAB10 (RAB10, member RAS oncogene family)
- SRP9 (signal recognition particle 9)
- GNL3 (G protein nucleolar 3)
- MYL12B (myosin light chain 12B)
- SNRPB (small nuclear ribonucleoprotein polypeptides B and B1)

Link: http://www.ncbi.nlm.nih.gov/gene/720
